Set: cellular response to pH (GO:0071467)
Species: Saccharomyces cerevisiae
Database: YeastEnrichr library GO Biological Process 2018
Set type: genes annotated to a Gene Ontology biological process

Genes (9):
INP51, MSN4, INP52, DFG16, RIM21, RIM101, FRT2, FRT1, INP53
